cytoplasmic RNAi defective
Caenorhabditis elegans, WormBase phenotype annotations

Animals fail to silence cytoplasmic-localized RNAs. Nuclear-localized RNAs may still be sensitive to RNAi.

Identifier: WBPhenotype:0001769
Parent terms: is a RNAi response variant

Genes whose perturbation gives this phenotype (1):
- nrde-3 (Nuclear RNAi defective-3 protein): (allele) WBPaper00032049
